Bay 65-1942
Homo sapiens, DSigDB

Evidence: kinase inhibitor profiling, MRC panel

Targets (8):
- MAPK15 (mitogen-activated protein kinase 15): 10.0% of control activity at 10.00uM
- PIM1 (Pim-1 proto-oncogene, serine/threonine kinase): 15.0% of control activity at 10.00uM
- CAMK1 (calcium/calmodulin dependent protein kinase I): 13.0% of control activity at 10.00uM
- PIM3 (Pim-3 proto-oncogene, serine/threonine kinase): 7.0% of control activity at 10.00uM
- PRKCZ (protein kinase C zeta): 10.0% of control activity at 10.00uM
- IKBKB (inhibitor of nuclear factor kappa B kinase subunit beta): 12.0% of control activity at 10.00uM
- SGK1 (serum/glucocorticoid regulated kinase 1): 13.0% of control activity at 10.00uM
- CDK2 (cyclin dependent kinase 2): 14.0% of control activity at 10.00uM
